# GO0000793 condensed chromosome

Organism: Mus musculus
Source: miEAA, miRWalk GO mature

microRNAs (7):
- mmu-mir-100
- mmu-miR-103-3p
- mmu-miR-122-5p
- mmu-miR-124-3p
- mmu-miR-136-5p
- mmu-miR-301b-3p
- mmu-miR-9-5p
